tuberous sclerosis 2
Homo sapiens, GenCC gene-disease validity submissions

Identifier: MONDO:0013199

Genes (1):
- TSC2 (TSC complex subunit 2): definitive (autosomal dominant, Ambry Genetics); strong (autosomal dominant, Genomics England PanelApp); strong (autosomal dominant, Labcorp Genetics (formerly Invitae)) PMID:10205261 PMID:17003820; definitive (autosomal dominant, Laboratory for Molecular Medicine); 1 more
